# TUHR4TKB_KIDNEY

Organism: Homo sapiens
Source: Harmonizome dataset CCLE Cell Line Proteomics
Set type: cell line
Association: gene-cell line associations by differential expression of genes across cell lines
Measurement: protein expression by mass spectrometry

Renal Cell Carcinoma cell line (Cancer Cell Line Encyclopedia)

Genes (319):
BAG5, IFNGR1, PRKCSH, NR2F1, COMTD1, CCDC61, PPP6R2, SIRT7, GLB1L2, GPBP1, VRK1, KHNYN, CCNDBP1, MBD3, CLN6, TSPAN15, MYO1D, LTBP1, THADA, MTA1, DDX19A, NDUFS4, WDR4, TFAP2C, IRF6,
CPNE5, GTSE1, RPS4Y1, TIMM13, NAGA, CDKN2A, SEC14L1, F13A1, ORC5, ALDH7A1, METTL26, BRK1, NBEA, GUF1, MDM2, CDK5RAP1, PBXIP1, MAOB, CBFA2T2, PSMD2, DNAJC25, BAG4, TMCC2, NUB1, FAM234B,
DCLK2, SRSF9, CDK9, LYPLA1, SIRT1, HEMK2, MTMR3, TFAP2A, RBBP9, TTC39B, ROCK1, UBTF, GLCE, MPHOSPH10, SLC25A40, CCDC28A, HGF, RO60, MRPL49, CDV3, COPA, TPM2, DGCR6L, CRKL, SLC29A3,
PYGL, PEAK1, USP4, FKBP9, RPL14, ISG20, KIAA0586, KHDRBS1, CEP57, PFKFB4, PNPLA4, NOL11, NAB1, NR2F2, OPTN, ANKFY1, AQP3, CKAP4, FDX2, STAT6, SLC38A12, LRP4, NAPRT, ODF1, C8orf33,
SS18, ERG28, TENT2, ERBB3, SPECC1, TRMT2A, COX7B, UBE2D4, ZDHHC2, SH3BP2, SHMT2, HADHA, DVL1, NPTN, EIF1AX, OXNAD1, CEL, DNAJC13, HMBOX1, WASHC2C, SCAMP2, ATAD5, EEF1A1P5, CHMP2A, MLXIP,
SKIC3, SMG1, DPP3, DGUOK, TUBB6, C5orf22, CNTRL, DROSHA, TMEM161A, TBX3, PPP1R12C, PHF10, BMP1, DCHS2, ASNS, PPA2, THRAP3, SNX6, CENPH, EIF2B2, TBCEL, DSP, PARP16, MIA3, UBE2S,
SCO1, TBCD, NUP98, FBXL19, PLTP, ARFIP1, KRT6A, POLR3E, STC2, TCERG1, SYNJ2BP, PLPP2, TFR2, RP2, C1orf226, ZNF580, PPP4C, LRRC41, FOXJ3, HELZ2, RBM23, TAOK2, ARL1, SCIN, KRT19,
CLTA, COX7A2L, NR2C1, ARL14EP, STARD7, LARS2, HPS3, ZMYND11, SURF1, ATIC, PTPN14, THAP11, MOB4, FIBP, CADM1, MAP7D2, RC3H1, ARHGAP27, ZNF608, HAUS8, EI24, LIAS, PPP2CA, LPXN, ZFYVE9,
SLC25A11, LYRM7, HOXD9, GXYLT1, NAA16, ACSF3, PITRM1, CHTF8, ALDH18A1, LCP2, ITIH2, MRM1, RRP7A, IGF2BP2, TONSL, SEPTIN2, TNFSF13B, EIF3E, AFG2A, IP6K1, SMIM20, STMN1, RNF113A, TKFC, CLCN5,
PPP2R2D, CNOT11, KCTD9, TGFBR1, CYP2U1, SUPT4H1, NUP133, MRPS9, MAP1S, DCAF5, CSNK1E, SUPT16H, TBL2, NSMCE1, GGNBP2, STAU1, EHBP1, MTHFD1, SARM1, LTB4R2, ATAT1, RNF185, C1RL, DCAF10, BLM,
ZNF444, SMCHD1, RNF11, SSB, MAGEA8, RCC1, NFYC, METTL3, ICE2, MAGI1, NOTCH3, ZFC3H1, PLEKHO2, TOP2A, CTAGE15, NOC4L, DDX51, SF3B2, ANAPC16, SCNM1, STK11IP, GSTP1, TOP1, GOLGA4, ROMO1,
HIP1R, POLR1C, TSPAN8, NFKBIL1, PSMC3IP, SLC6A2, PLCD3, STON2, RNF220, CARD19, HEXIM1, PARD3, B3GNT2, F8, TXN2, MRPL9, SEC61B, PTBP2, ATF3, GJA1, ZFPL1, MRPL57, GBP1, FBXW9, TIMM29,
FKBP2, FKBP8, CHD7, EPCAM, RPP14, TTC19, MTOR, TMEM237, PLEKHF2, AK4, ATP5F1A, BAG3, NCBP1, PUM1, TNFRSF1A, NRIP1, HSP90B2P, MTCH1, SRSF7

Link: https://depmap.org/portal/cell_line/TUHR4TKB_KIDNEY
